Organism: Xenopus laevis
Source: Alliance of Genome Resources disease annotations
Evidence codes: IEA electronic annotation

Associated genes (1):
- idua.L (alpha-L-iduronidase L homeolog): implicated via orthology, IEA based on IDUA (Hsa)

Disease: mucopolysaccharidosis I
A mucopolysaccharidosis characterized by a deficiency of the lysosomal enzyme alpha-L-iduronidase.
Identifier: DOID:12802
Synonyms: alpha‑L‑iduronidase deficiency; Hurler Scheie Syndrome; IDUA-RELATED CONDITION; iduronidase deficiency disease; Lipochondrodystrophies; Lipochondrodystrophy
Parent terms: is a mucopolysaccharidosis
Child terms with annotated genes: Scheie syndrome (1); mucopolysaccharidosis Ih/s (1); mucopolysaccharidosis Ih (1)
